snRNA binding
Canis lupus familiaris, Gene Ontology annotations

Binding to a small nuclear RNA (snRNA).

Identifier: GO:0017069
Synonyms: small nuclear RNA binding
Parent terms: is a RNA binding
Child terms with annotated genes: U6 snRNA binding (76); U1 snRNA binding (10); U2 snRNA binding (8); U4 snRNA binding (12); U4atac snRNA binding (2); U5 snRNA binding (3); U6atac snRNA binding (1); U12 snRNA binding (3); U7 snRNA binding (2); 7SK snRNA binding (6)
Aspect: molecular function
Evidence codes: IBA biological aspect of ancestor; IEA electronic annotation

Genes annotated directly (3):
- A0A8I3P8X0: enables, IBA
- MEPCE (methylphosphate capping enzyme): enables, IBA; IEA
- SNRNP35 (small nuclear ribonucleoprotein U11/U12 subunit 35): enables, IBA; IEA

Genes annotated directly: enables, IEA (6):
CDK9, TOE1, CCNT1, GEMIN5, SNRNP70, HEXIM2

Further genes annotated to more specific terms (106):
A0A8I3NQD5, A0A8I3PSY8, A0A8I3PWT6, A0A8I3Q1Q0, A0A8I3S655, C9H9orf78, Canis lupus familiaris (dog) U4 spliceosomal RNA (ENSCAFG00030010470.1, ENSCAFG00040020387.1, ENSCAFG00845015596.1), Canis lupus familiaris (dog) U4 spliceosomal RNA (ENSCAFG00030010736.1, ENSCAFG00845020531.1), Canis lupus familiaris (dog) U4 spliceosomal RNA (ENSCAFG00030015098.1, ENSCAFG00030015110.1, ENSCAFG00040009057.1, ENSCAFG00845006766.1), Canis lupus familiaris (dog) U4 spliceosomal RNA (ENSCAFG00030015545.1, ENSCAFG00845021102.1), Canis lupus familiaris (dog) U4 spliceosomal RNA (ENSCAFG00030017028.1, ENSCAFG00845001016.1), Canis lupus familiaris (dog) U4 spliceosomal RNA (ENSCAFG00030023841.1, ENSCAFG00845020220.1), Canis lupus familiaris (dog) U4 spliceosomal RNA (ENSCAFG00030024910.1, ENSCAFG00040002305.1, ENSCAFG00845028032.1), Canis lupus familiaris (dog) U4 spliceosomal RNA (ENSCAFG00040006428.1, ENSCAFG00845001091.1), Canis lupus familiaris (dog) U4 spliceosomal RNA (ENSCAFG00040007190.1, ENSCAFG00845010912.1), Canis lupus familiaris (dog) U4 spliceosomal RNA (ENSCAFG00040024160.1, ENSCAFG00845020794.1), Canis lupus familiaris (dog) U4 spliceosomal RNA (ENSCAFG00040024354.1, ENSCAFG00845030732.1), Canis lupus familiaris (dog) U4 spliceosomal RNA (ENSCAFG00845010241.1), Canis lupus familiaris (dog) U4 spliceosomal RNA (ENSCAFG00845013338.1), Canis lupus familiaris (dog) U4 spliceosomal RNA (ENSCAFG00845018348.1), Canis lupus familiaris (dog) U4 spliceosomal RNA (ENSCAFG00845028186.1), CELF3, COIL, DDX21, EFTUD2,
ISG20, LARP7, LOC119864049, LOC119864074, LOC119864807, LOC119864841, LOC119865261, LOC119865469, LOC119865472, LOC119865476, LOC119865492, LOC119866009, LOC119866469, LOC119866471, LOC119866782, LOC119866784, LOC119866952, LOC119866954, LOC119866955, LOC119867240, LOC119867241, LOC119867666, LOC119867675, LOC119867677, LOC119867754,
LOC119868623, LOC119868680, LOC119868684, LOC119868695, LOC119868696, LOC119868697, LOC119868701, LOC119869445, LOC119869449, LOC119869450, LOC119869640, LOC119869641, LOC119869642, LOC119869661, LOC119869947, LOC119869948, LOC119870588, LOC119870591, LOC119871384, LOC119871695, LOC119871727, LOC119871734, LOC119871735, LOC119872045, LOC119872083,
LOC119872439, LOC119872759, LOC119872764, LOC119873150, LOC119873454, LOC119873522, LOC119873529, LOC119873535, LOC119873806, LOC119874103, LOC119874365, LOC119876667, LOC119879793, LOC119881738, LSM10, LSM11, LSM2, LSM3, METTL16, PRPF31, PRPF4, PRPF8, RBM22, RBM41, RNPC3,
SART3, SF3B3, SNRPA, SNRPA1, SNRPC, TUT1
